Organism: Mus musculus
Source: Alliance of Genome Resources curated wild-type expression
Aspect: anatomical structure

Genes expressed here (10):
- Arf4 (ARF GTPase 4): (TS23, RNA in situ) PMID:21267068
- Atp1b1 (ATPase, Na+/K+ transporting, beta 1 polypeptide): (TS23, RNA in situ) PMID:21267068
- Cdh1 (cadherin 1): (TS28, immunohistochemistry) PMID:34391772
- Fgfr2 (fibroblast growth factor receptor 2): (TS24, RNA in situ) PMID:7655084
- Fosl2 (fos-like antigen 2): (TS24, RNA in situ) PMID:7700631; (TS24, immunohistochemistry) PMID:7700631
- Gpx7 (glutathione peroxidase 7): (TS23, RNA in situ) PMID:21267068
- Inhbb (inhibin beta-B): (TS20, RNA in situ) PMID:7821227
- Lgr5 (leucine rich repeat containing G protein coupled receptor 5): (TS21, RNA in situ) PMID:32878924
- Nkx6-2 (NK6 homeobox 2): (TS21, RNA in situ) PMID:32878924
- Wnt4 (WNT family member 4): (TS24, RNA in situ) PMID:11429295

Structure: stomach pyloric region epithelium
Identifier: EMAPA:17633
Parent terms: is a stomach epithelium; part of stomach pyloric region; part of stomach pyloric region mucosa
